GO term: peroxisome fission
Species: Schizosaccharomyces pombe
Database: Gene Ontology annotations
Description: The division of a mature peroxisome within a cell to form two or more separate peroxisome compartments.
Identifier: GO:0016559
Synonyms: peroxisome division; peroxisome proliferation
Parent terms: is a organelle fission; part of peroxisome organization
Aspect: biological process
Evidence codes: IBA biological aspect of ancestor; IEA electronic annotation; ISO sequence orthology

Genes annotated directly (2):
- pex11 (peroxin pex11): involved in, IEA; IBA
- SPOM_SPAC1F12.04C (uncharacterized protein): involved in, ISO

Genes annotated directly: involved in, IBA (4):
- dnm1 (dynamin-related GTPase Dnm1)
- fis1 (protein Fis1)
- mdv1 (CCR4-Not complex subunit Caf4/Mdv1)
- vps1 (dynamin family protein Vps1)
